Organism: Homo sapiens
Source: Harmonizome dataset GO Biological Process Annotations 2015
Set type: biological process

Genes (13):
HOXD13, BMP4, FGF10, SPRY1, SPRY2, ESR1, RDH10, TGFB1, SHH, FGFR2, TMTC3, FGF1, TNC

Gene set: branch elongation of an epithelium
The growth process in which a branch increases in length from its base to its tip. (Gene Ontology, GO_0060602)
Link: http://amigo.geneontology.org/amigo/term/GO:0060602
